Organism: Drosophila melanogaster
Source: FlyEnrichr library GO Biological Process GeneRIF
Set type: genes linked to the term through PubMed papers that mention both

Genes (27):
- BEAF-32 (Boundary element-associated factor of 32kD)
- Cdk1 (Cyclin-dependent kinase 1)
- Egfr (Epidermal growth factor receptor)
- Mad (Mothers against dpp)
- ey (eyeless)
- dpp (decapentaplegic)
- mol (moladietz)
- Ets21C (Ets at 21C)
- Iris (iris)
- Rab5 (Rab5)
- grp (grapes)
- tkv (thickveins)
- Arp1 (Actin-related protein 1)
- scrib (scribble)
- kon (kon-tiki)
- jumu (jumeau)
- zen (zerknullt)
- p115 (p115)
- sli (slit)
- osk (oskar)
- E(spl)m8-HLH (Enhancer of split m8, helix-loop-helix)
- brk (brinker)
- zld (zelda)
- robo2 (roundabout 2)
- Nlg4 (Neuroligin 4)
- glec (gliolectin)
- N (Notch)

Gene set: positive regulation of cell growth (GO:0030307)
